Organism: Canis lupus familiaris
Source: Gene Ontology annotations
Aspect: biological process
Evidence codes: IEA electronic annotation

Genes annotated directly (2):
- ABHD17B (abhydrolase domain containing 17B, depalmitoylase): involved in, IEA
- DLG1 (discs large MAGUK scaffold protein 1): involved in, IEA

Further genes annotated to more specific terms (14):
- ADAM10 (ADAM metallopeptidase domain 10)
- ARHGAP44 (Rho GTPase activating protein 44)
- DAG1 (dystroglycan 1)
- GABARAP (GABA type A receptor-associated protein)
- GPC4 (glypican 4)
- GPC6 (glypican 6)
- GRIPAP1 (GRIP1 associated protein 1)
- HRAS (HRas proto-oncogene, GTPase)
- IQSEC2 (IQ motif and Sec7 domain ArfGEF 2)
- NETO1 (neuropilin and tolloid like 1)
- NETO2 (neuropilin and tolloid like 2)
- OGT (O-linked N-acetylglucosamine (GlcNAc) transferase)
- RAP1A (RAP1A, member of RAS oncogene family)
- VPS26B (VPS26, retromer complex component B)

GO term: regulation of protein localization to synapse
Any process that modulates the frequency, rate or extent of protein localization to synapse.
Identifier: GO:1902473
Synonyms: regulation of protein localisation to synapse
Parent terms: is a regulation of protein localization
Regulates: regulates protein localization to synapse
Child terms with annotated genes: regulation of neurotransmitter receptor localization to postsynaptic specialization membrane (12); regulation of neurotransmitter receptor transport, endosome to postsynaptic membrane (2)
